Organism: Homo sapiens
Source: miEAA, NPInter mature

microRNAs (2):
hsa-miR-1825, hsa-miR-1976

microRNA set: ABCC8
